# GOBP_REGULATION_OF_GLUTAMATE_RECEPTOR_SIGNALING_PATHWAY

Organism: Homo sapiens
Source: MSigDB 2026.2.Hs, GO biological process

regulation of glutamate receptor signaling pathway

Members (14):
- ADRB2 (adrenoceptor beta 2)
- CCL2 (C-C motif chemokine ligand 2)
- CCR2 (C-C motif chemokine receptor 2)
- CX3CL1 (C-X3-C motif chemokine ligand 1)
- EPHB2 (EPH receptor B2)
- FOLH1 (folate hydrolase 1)
- FOLH1B (folate hydrolase 1B (pseudogene))
- FRRS1L (ferric chelate reductase 1 like)
- FYN (FYN proto-oncogene, Src family tyrosine kinase)
- IFNG (interferon gamma)
- NECAB2 (N-terminal EF-hand calcium binding protein 2)
- NLGN3 (neuroligin 3)
- PRNP (prion protein (Kanno blood group))
- SHANK3 (SH3 and multiple ankyrin repeat domains 3)

Exact source: GO:1900449
